Organism: Homo sapiens
Source: Enrichr library BioPlanet 2019
Set type: genes taking part in a curated pathway
Resource: https://tripod.nih.gov/bioplanet/

Genes (34):
- AKT1 (AKT serine/threonine kinase 1)
- CISH (cytokine inducible SH2 containing protein)
- CSNK2A1 (casein kinase 2 alpha 1)
- ELK1 (ETS transcription factor ELK1)
- EPO (erythropoietin)
- EPOR (erythropoietin receptor)
- FOS (Fos proto-oncogene, AP-1 transcription factor subunit)
- GRB2 (growth factor receptor bound protein 2)
- HRAS (HRas proto-oncogene, GTPase)
- IRS1 (insulin receptor substrate 1)
- IRS2 (insulin receptor substrate 2)
- JAK2 (Janus kinase 2)
- JUN (Jun proto-oncogene, AP-1 transcription factor subunit)
- MAP2K1 (mitogen-activated protein kinase kinase 1)
- MAP2K2 (mitogen-activated protein kinase kinase 2)
- MAPK1 (mitogen-activated protein kinase 1)
- MAPK3 (mitogen-activated protein kinase 3)
- MAPK8 (mitogen-activated protein kinase 8)
- PDK1 (pyruvate dehydrogenase kinase 1)
- PIK3CG (phosphatidylinositol-4,5-bisphosphate 3-kinase catalytic subunit gamma)
- PLCG1 (phospholipase C gamma 1)
- PTPN6 (protein tyrosine phosphatase non-receptor type 6)
- PTPRC (protein tyrosine phosphatase receptor type C)
- PTPRU (protein tyrosine phosphatase receptor type U)
- RAF1 (Raf-1 proto-oncogene, serine/threonine kinase)
- RASA1 (RAS p21 protein activator 1)
- SHC1 (SHC adaptor protein 1)
- SOCS1 (suppressor of cytokine signaling 1)
- SOS1 (SOS Ras/Rac guanine nucleotide exchange factor 1)
- SRC (SRC proto-oncogene, non-receptor tyrosine kinase)
- STAT1 (signal transducer and activator of transcription 1)
- STAT3 (signal transducer and activator of transcription 3)
- STAT5A (signal transducer and activator of transcription 5A)
- STAT5B (signal transducer and activator of transcription 5B)

Gene list: EPO receptor signaling
